Organism: Candida albicans SC5314
Source: Gene Ontology annotations
Aspect: molecular function
Evidence codes: IBA biological aspect of ancestor

Genes annotated directly (1):
- CAALFM_C400170WA (uncharacterized protein): enables, IBA

GO term: ribonucleoside-diphosphate reductase inhibitor activity
Binds to and stops, prevents or reduces the activity of ribonucleoside-diphosphate reductase.
Identifier: GO:1990846
Parent terms: is a enzyme inhibitor activity
